Organism: Homo sapiens
Source: Enrichr library CellMarker Augmented 2021
Set type: marker genes of a cell type
Resource: http://biocc.hrbmu.edu.cn/CellMarker/

Genes (100):
- ABI3BP (ABI family member 3 binding protein)
- ADAM33 (ADAM metallopeptidase domain 33)
- ADGRF5 (adhesion G protein-coupled receptor F5)
- ADIRF (adipogenesis regulatory factor)
- AHNAK2 (AHNAK nucleoprotein 2)
- ALDH1A3 (aldehyde dehydrogenase 1 family member A3)
- ALS2CL (ALS2 C-terminal like)
- ANO1 (anoctamin 1)
- APOD (apolipoprotein D)
- AQP1 (aquaporin 1 (Colton blood group))
- ARHGEF37 (Rho guanine nucleotide exchange factor 37)
- ASPN (asporin)
- BACE2 (beta-secretase 2)
- BDKRB2 (bradykinin receptor B2)
- C1R (complement C1r)
- C1S (complement C1s)
- CCDC80 (coiled-coil domain containing 80)
- CDH13 (cadherin 13)
- CLEC14A (C-type lectin domain containing 14A)
- COL12A1 (collagen type XII alpha 1 chain)
- COL15A1 (collagen type XV alpha 1 chain)
- COL16A1 (collagen type XVI alpha 1 chain)
- COX7A1 (cytochrome c oxidase subunit 7A1)
- CPXM2 (carboxypeptidase X, M14 family member 2)
- CRYAB (crystallin alpha B)
- DCN (decorin)
- DIO2 (iodothyronine deiodinase 2)
- DOCK9 (dedicator of cytokinesis 9)
- DPT (dermatopontin)
- ECM2 (extracellular matrix protein 2)
- EDNRA (endothelin receptor type A)
- EFEMP1 (EGF-like fibulin extracellular matrix protein 1)
- EGFR (epidermal growth factor receptor)
- ELN (elastin)
- FAP (fibroblast activation protein alpha)
- FBXO32 (F-box protein 32)
- FGF7 (fibroblast growth factor 7)
- FHL5 (four and a half LIM domains 5)
- FMO2 (flavin containing dimethylaniline monoxygenase 2)
- FMOD (fibromodulin)
- FNDC1 (fibronectin type III domain containing 1)
- GALNT15 (polypeptide N-acetylgalactosaminyltransferase 15)
- IL20RA (interleukin 20 receptor subunit alpha)
- IL33 (interleukin 33)
- ISLR (immunoglobulin superfamily containing leucine rich repeat)
- ITGB4 (integrin subunit beta 4)
- ITIH5 (inter-alpha-trypsin inhibitor heavy chain 5)
- KIAA1217 (KIAA1217)
- KIAA1755 (KIAA1755)
- LAMA2 (laminin subunit alpha 2)
- LAMA3 (laminin subunit alpha 3)
- LAMA4 (laminin subunit alpha 4)
- LMOD1 (leiomodin 1)
- LPP (LIM domain containing preferred translocation partner in lipoma)
- LTBP2 (latent transforming growth factor beta binding protein 2)
- LUM (lumican)
- MATN2 (matrilin 2)
- MGP (matrix Gla protein)
- MMP28 (matrix metallopeptidase 28)
- MMRN2 (multimerin 2)
- MXRA5 (matrix remodeling associated 5)
- MYH11 (myosin heavy chain 11)
- NFIA (nuclear factor I A)
- NFIB (nuclear factor I B)
- NPAS2 (neuronal PAS domain protein 2)
- NTN4 (netrin 4)
- OLFML2A (olfactomedin like 2A)
- OMD (osteomodulin)
- OSMR (oncostatin M receptor)
- PALMD (palmdelphin)
- PARVA (parvin alpha)
- PDZD2 (PDZ domain containing 2)
- PKP1 (plakophilin 1)
- PLA2R1 (phospholipase A2 receptor 1)
- PLEKHG5 (pleckstrin homology and RhoGEF domain containing G5)
- PLEKHH2 (pleckstrin homology, MyTH4 and FERM domain containing H2)
- PLXDC1 (plexin domain containing 1)
- PODN (podocan)
- POSTN (periostin)
- PPL (periplakin)
- PRELP (proline and arginine rich end leucine rich repeat protein)
- PRRX1 (paired related homeobox 1)
- PTPRB (protein tyrosine phosphatase receptor type B)
- RBMS3 (RNA binding motif single stranded interacting protein 3)
- ROBO4 (roundabout guidance receptor 4)
- SCARA5 (scavenger receptor class A member 5)
- SLIT3 (slit guidance ligand 3)
- SMOC2 (SPARC related modular calcium binding 2)
- SNED1 (sushi, nidogen and EGF like domains 1)
- SPARCL1 (SPARC like 1)
- SSPN (sarcospan)
- STEAP2 (STEAP2 metalloreductase)
- SVEP1 (sushi, von Willebrand factor type A, EGF and pentraxin domain containing 1)
- SYNPO (synaptopodin)
- SYNPO2 (synaptopodin 2)
- TACC2 (transforming acidic coiled-coil containing protein 2)
- THBS2 (thrombospondin 2)
- TINAGL1 (tubulointerstitial nephritis antigen like 1)
- TNS2 (tensin 2)
- VWF (von Willebrand factor)

Set: HES1High Progenitor cell:Stomach
